Organism: Mus musculus
Source: Mouse Genome Informatics, Mammalian Phenotype annotations of single-gene genotypes

Genes whose perturbation gives this phenotype (33):
- Abca12 (ATP-binding cassette, sub-family A member 12): Abca12<el12>/Abca12<el12> PMID:18802465
- Atr (ataxia telangiectasia and Rad3 related): Atr<tm1Ofc>/Atr<tm1Ofc> PMID:19620979
- Bcl11b (B cell leukemia/lymphoma 11B): Bcl11b<tm1.2Leid>/Bcl11b<tm1.2Leid> PMID:19092943
- Cd44 (CD44 antigen): Cd44<tm1Hbg>/Cd44<tm1Hbg> PMID:16557236
- Dgat2 (diacylglycerol O-acyltransferase 2): Dgat2<tm1Far>/Dgat2<tm1Far> PMID:14668353
- Eda (ectodysplasin-A): Eda<Ta>/Eda<Ta> PMID:7544943; Eda<Ta>/Y PMID:7544943
- Egfr (epidermal growth factor receptor): Egfr<tm1Rdk>/Egfr<tm1Rdk> PMID:7630400; Egfr<tm1Wag>/Egfr<tm1Wag> PMID:7618085
- Esr2 (estrogen receptor 2 (beta)): Esr2<tm1Unc>/Esr2<tm1Unc> PMID:15591132
- Fermt1 (fermitin family member 1): Fermt1<tm1Ref>/Fermt1<tm1Ref> PMID:19057668
- Fgf10 (fibroblast growth factor 10): Fgf10<tm1Wss>/Fgf10<tm1Wss> PMID:14530295
- Fgfr2 (fibroblast growth factor receptor 2): Fgfr2<tm1.1Dsn>/Fgfr2<tm1.1Dsn> PMID:10631169; Fgfr2<tm3Dsn>/Fgfr2<tm3Dsn> PMID:14530295
- Gab1 (growth factor receptor bound protein 2-associated protein 1): Gab1<tm1Thir>/Gab1<tm1Thir> PMID:10779359; Gab1<tm1Wbm>/Gab1<tm1Wbm> PMID:10995442
- Igf1r (insulin-like growth factor I receptor): Igf1r<tm1Arge>/Igf1r<tm1Arge> PMID:8402901
- Itih5 (inter-alpha-trypsin inhibitor, heavy chain 5): Itih5<tm1Jmba>/Itih5<tm1Jmba> PMID:25809190
- Jup (junction plakoglobin): Jup<tm1Kem>/Jup<tm1Kem> PMID:8954745; Jup<tm1.1Chen>/Jup<tm1.1Chen> PMID:25705887
- Kl (klotho): Kl<kl>/Kl<kl> PMID:9363890; Kl<ecalc1>/Kl<ecalc1> PMID:25860694
- Lgr4 (leucine-rich repeat-containing G protein-coupled receptor 4): Lgr4<tm1.1(cre/ERT2)Npa>/Lgr4<tm1.1(cre/ERT2)Npa> PMID:24680895
- Map3k11 (mitogen-activated protein kinase kinase kinase 11): Map3k11<tm1Rjd>/Map3k11<tm1Rjd> PMID:15831472
- Mapk8 (mitogen-activated protein kinase 8): Mapk8<tm1Flv>/Mapk8<tm1Flv> PMID:15375216
- Mir205 (microRNA 205): Mir205<tm1.2Yir>/Mir205<tm1.2Yir> PMID:23974039
- Mpv17 (MpV17 mitochondrial inner membrane protein): Mpv17/Mpv17 PMID:18818194
- Nin (ninein): Nin<tm1d(EUCOMM)Hmgu>/Nin<tm1d(EUCOMM)Hmgu> PMID:30923192
- Nr1h2 (nuclear receptor subfamily 1, group H, member 2): Nr1h2<tm1Djm>/Nr1h2<tm1Djm> PMID:11851872
- Ntmt1 (N-terminal Xaa-Pro-Lys N-methyltransferase 1): Ntmt1<tm1(NCOM)Mfgc>/Ntmt1<tm1(NCOM)Mfgc> PMID:25843235
- Pdgfra (platelet derived growth factor receptor, alpha polypeptide): Pdgfra<tm2Sor>/Pdgfra<tm2Sor> PMID:9226440; Pdgfra<tm1Sor>/Pdgfra<tm1Sor> PMID:9226440
- Porcn (porcupine O-acyltransferase): Porcn<Gt(CSD256)Byg>/Y PMID:22412863
- Ptges3 (prostaglandin E synthase 3): Ptges3<tm1Nkt>/Ptges3<tm1Nkt> PMID:17719010
- Pthlh (parathyroid hormone-like peptide): Pthlh<tm2Ack>/Pthlh<tm2Ack> PMID:19091948
- Raf1 (Raf1 proto-oncogene, serine/threonine kinase): Raf1<tm1Zim>/Raf1<tm1Zim> PMID:9767153
- Rhbdf2 (rhomboid 5 homolog 2): Rhbdf2<tm1.1Mfm>/Rhbdf2<tm1.1Mfm> PMID:28128203
- Runx2 (runt related transcription factor 2): Runx2<tm1Mjo>/Runx2<+> PMID:18262513
- Sfn (stratifin): Sfn<Er>/Sfn<Er> PMID:6746880
- Zfp750 (zinc finger protein 750): Zfp750<tm1b(EUCOMM)Wtsi>/Zfp750<tm1b(EUCOMM)Wtsi> PMID:37115925

Phenotype: thin epidermis
reduced thickness of the superficial epithelial portion of the skin
Identifier: MP:0001218
Parent terms: is a abnormal epidermal layer morphology
